Relations of Homo sapiens LAMP1 in MSigDB transcription factor motif sets, through Pathway Commons

LAMP1 has its expression controlled by ARNT; MAX; MYC; SREBF1; ZBTB14.